Organism: Homo sapiens
Source: miEAA, GO Annotations indirect mature

microRNAs (312):
hsa-let-7a-5p, hsa-let-7b-5p, hsa-let-7c-5p, hsa-let-7d-5p, hsa-let-7e-5p, hsa-let-7f-5p, hsa-let-7g-5p, hsa-let-7i-5p, hsa-miR-106a-3p, hsa-miR-10a-5p, hsa-miR-10b-5p, hsa-miR-1178-3p, hsa-miR-122-5p, hsa-miR-1224-3p, hsa-miR-1226-5p, hsa-miR-1237-5p, hsa-miR-124-3p, hsa-miR-1255a, hsa-miR-1255b-5p, hsa-miR-125a-3p, hsa-miR-125a-5p, hsa-miR-125b-5p, hsa-miR-126-3p, hsa-miR-1260a, hsa-miR-1260b,
hsa-miR-127-3p, hsa-miR-1277-5p, hsa-miR-1307-3p, hsa-miR-1321, hsa-miR-1322, hsa-miR-133a-3p, hsa-miR-1343-5p, hsa-miR-142-3p, hsa-miR-143-5p, hsa-miR-144-3p, hsa-miR-148b-3p, hsa-miR-181a-2-3p, hsa-miR-1827, hsa-miR-186-5p, hsa-miR-188-3p, hsa-miR-190a-3p, hsa-miR-1910-3p, hsa-miR-1914-3p, hsa-miR-1915-3p, hsa-miR-192-5p, hsa-miR-196a-5p, hsa-miR-196b-5p, hsa-miR-200b-3p, hsa-miR-200c-3p, hsa-miR-21-5p,
hsa-miR-2114-5p, hsa-miR-2115-5p, hsa-miR-215-5p, hsa-miR-2276-3p, hsa-miR-2467-5p, hsa-miR-26a-5p, hsa-miR-26b-5p, hsa-miR-27a-3p, hsa-miR-29a-3p, hsa-miR-29a-5p, hsa-miR-29b-3p, hsa-miR-30a-5p, hsa-miR-30b-3p, hsa-miR-30b-5p, hsa-miR-30c-5p, hsa-miR-30d-5p, hsa-miR-30e-5p, hsa-miR-3122, hsa-miR-3126-5p, hsa-miR-3127-3p, hsa-miR-3136-3p, hsa-miR-3144-5p, hsa-miR-3148, hsa-miR-3149, hsa-miR-3151-5p,
hsa-miR-3156-3p, hsa-miR-3161, hsa-miR-3163, hsa-miR-3165, hsa-miR-3175, hsa-miR-3180-5p, hsa-miR-3185, hsa-miR-3189-5p, hsa-miR-3191-3p, hsa-miR-3194-3p, hsa-miR-3198, hsa-miR-320a-3p, hsa-miR-329-3p, hsa-miR-335-5p, hsa-miR-338-3p, hsa-miR-345-3p, hsa-miR-34a-5p, hsa-miR-361-3p, hsa-miR-362-3p, hsa-miR-363-5p, hsa-miR-3650, hsa-miR-3675-5p, hsa-miR-3688-3p, hsa-miR-3689a-5p, hsa-miR-3689b-5p,
hsa-miR-3689d, hsa-miR-3689e, hsa-miR-3689f, hsa-miR-3691-3p, hsa-miR-3691-5p, hsa-miR-3692-5p, hsa-miR-381-5p, hsa-miR-3913-5p, hsa-miR-3920, hsa-miR-3934-5p, hsa-miR-3941, hsa-miR-410-3p, hsa-miR-411-5p, hsa-miR-4268, hsa-miR-4292, hsa-miR-4300, hsa-miR-4308, hsa-miR-4309, hsa-miR-4316, hsa-miR-4424, hsa-miR-4433b-3p, hsa-miR-4433b-5p, hsa-miR-4435, hsa-miR-4438, hsa-miR-4447,
hsa-miR-4448, hsa-miR-4450, hsa-miR-4458, hsa-miR-4472, hsa-miR-4480, hsa-miR-4488, hsa-miR-4489, hsa-miR-4500, hsa-miR-450a-1-3p, hsa-miR-450b-3p, hsa-miR-4510, hsa-miR-4517, hsa-miR-4519, hsa-miR-4524a-3p, hsa-miR-4524b-3p, hsa-miR-4530, hsa-miR-4534, hsa-miR-4536-5p, hsa-miR-454-5p, hsa-miR-4633-3p, hsa-miR-4638-5p, hsa-miR-4640-5p, hsa-miR-4645-3p, hsa-miR-4652-3p, hsa-miR-4652-5p,
hsa-miR-4670-3p, hsa-miR-4677-3p, hsa-miR-4679, hsa-miR-4695-3p, hsa-miR-4697-5p, hsa-miR-4703-3p, hsa-miR-4705, hsa-miR-4713-3p, hsa-miR-4716-3p, hsa-miR-4717-5p, hsa-miR-4722-5p, hsa-miR-4725-5p, hsa-miR-4726-3p, hsa-miR-4726-5p, hsa-miR-4731-5p, hsa-miR-4735-5p, hsa-miR-4737, hsa-miR-4739, hsa-miR-4742-5p, hsa-miR-4743-3p, hsa-miR-4756-5p, hsa-miR-4758-3p, hsa-miR-4772-3p, hsa-miR-4772-5p, hsa-miR-4773,
hsa-miR-4775, hsa-miR-4779, hsa-miR-4786-3p, hsa-miR-4789-3p, hsa-miR-4789-5p, hsa-miR-4795-5p, hsa-miR-484, hsa-miR-488-5p, hsa-miR-5008-5p, hsa-miR-5011-5p, hsa-miR-504-3p, hsa-miR-5089-5p, hsa-miR-5093, hsa-miR-511-3p, hsa-miR-5193, hsa-miR-5194, hsa-miR-520a-5p, hsa-miR-523-3p, hsa-miR-525-5p, hsa-miR-548a-3p, hsa-miR-548ar-3p, hsa-miR-548az-3p, hsa-miR-548e-3p, hsa-miR-548e-5p, hsa-miR-548f-3p,
hsa-miR-548g-3p, hsa-miR-5580-3p, hsa-miR-5582-3p, hsa-miR-5583-3p, hsa-miR-5589-5p, hsa-miR-5591-5p, hsa-miR-5698, hsa-miR-5699-5p, hsa-miR-574-5p, hsa-miR-580-3p, hsa-miR-589-3p, hsa-miR-590-3p, hsa-miR-599, hsa-miR-603, hsa-miR-6071, hsa-miR-6085, hsa-miR-6089, hsa-miR-6124, hsa-miR-6127, hsa-miR-6129, hsa-miR-6130, hsa-miR-6133, hsa-miR-6134, hsa-miR-615-3p, hsa-miR-615-5p,
hsa-miR-6165, hsa-miR-621, hsa-miR-625-5p, hsa-miR-638, hsa-miR-6499-3p, hsa-miR-6500-5p, hsa-miR-6504-3p, hsa-miR-6508-3p, hsa-miR-6509-3p, hsa-miR-651-3p, hsa-miR-6511a-5p, hsa-miR-6513-5p, hsa-miR-660-3p, hsa-miR-664b-5p, hsa-miR-6726-5p, hsa-miR-6728-3p, hsa-miR-6728-5p, hsa-miR-6731-5p, hsa-miR-6734-5p, hsa-miR-6738-5p, hsa-miR-6742-5p, hsa-miR-6744-5p, hsa-miR-6745, hsa-miR-6746-5p, hsa-miR-6748-5p,
hsa-miR-6749-3p, hsa-miR-6756-3p, hsa-miR-6756-5p, hsa-miR-6760-5p, hsa-miR-6764-5p, hsa-miR-6766-5p, hsa-miR-6769a-3p, hsa-miR-6770-5p, hsa-miR-6772-3p, hsa-miR-6783-5p, hsa-miR-6791-3p, hsa-miR-6791-5p, hsa-miR-6794-5p, hsa-miR-6796-5p, hsa-miR-6798-5p, hsa-miR-6800-5p, hsa-miR-6802-5p, hsa-miR-6809-5p, hsa-miR-6810-5p, hsa-miR-6813-5p, hsa-miR-6818-5p, hsa-miR-6822-3p, hsa-miR-6824-5p, hsa-miR-6829-3p, hsa-miR-6830-3p,
hsa-miR-6830-5p, hsa-miR-6834-5p, hsa-miR-6840-3p, hsa-miR-6843-3p, hsa-miR-6846-5p, hsa-miR-6848-3p, hsa-miR-6848-5p, hsa-miR-6851-5p, hsa-miR-6857-5p, hsa-miR-6875-5p, hsa-miR-6883-3p, hsa-miR-6890-5p, hsa-miR-7-5p, hsa-miR-7106-5p, hsa-miR-7109-3p, hsa-miR-7113-5p, hsa-miR-7151-3p, hsa-miR-7155-3p, hsa-miR-764, hsa-miR-765, hsa-miR-766-3p, hsa-miR-769-3p, hsa-miR-7843-3p, hsa-miR-7977, hsa-miR-8065,
hsa-miR-8085, hsa-miR-8485, hsa-miR-875-3p, hsa-miR-887-5p, hsa-miR-920, hsa-miR-92a-2-5p, hsa-miR-92a-3p, hsa-miR-93-3p, hsa-miR-939-5p, hsa-miR-942-3p, hsa-miR-9500, hsa-miR-98-5p

microRNA set: T cell proliferation (GO:0042098)
